# Diclofenac sodium

Organism: Homo sapiens
Source: DSigDB
Evidence: approved drug, ChEMBL activity

Targets (4):
- TARDBP (TAR DNA binding protein): Potency 15848.9 nM
- HIF1A (hypoxia inducible factor 1 subunit alpha): Potency 25118.9 nM; Potency 6309.6 nM
- CYP2C9 (cytochrome P450 family 2 subfamily C member 9): Potency 1584.9 nM; Potency 7943.3 nM; AC50 1584.89 nM; AC50 7943.28 nM
- CYP3A4 (cytochrome P450 family 3 subfamily A member 4): Potency 10000.0 nM
